# HCC1806 (part 2 of 2)

Organism: Homo sapiens
Source: Harmonizome dataset CCLE Cell Line Gene CNV Profiles
Set type: cell line
Association: gene-cell line associations by copy number variation of gene across cell lines
Measurement: copy number variation by microarray

disease: primary acantholytic squamous cell carcinoma (Cell Line Ontology, CLO_0003644)

Low copy number, continued:
WDR35, LOC645949, STK24, IFNGR1, UBXN2A, MRPL35, CNTLN, ZNF585B, ZNF585A, ZNF345, CD8B, ZNF461, REG1B, MIR4712, GABPB1-AS1, MIR628, PIERCE2, PIGB, CCPG1, GGT8P, LOC285074, HDAC11, FAM133DP, EWSAT1, GLCE,
MIR4311, AAGAB, IQCH, SMAD6, MAP2K5, ANP32A-IT1, MIR4312, SPESP1, OR2F1, OR2F2, SLC24A1, MIR1272, RBPMS2, DPP8, MTFMT, FRG2B, LOC93432, OR6B1, LOC643542, ZNF285, MIR153-2, QSER1, KCNN4, IRGC, SMG9,
PLAUR, KCNS3, PSG3, FAM131B, ZYX, OR6V1, SOFU1, OR6W1P, KEL, TRPV5, TAS2R41, TAS2R60, OR9A2, EPHB6, TAS2R40, TMEM139, CASP2, GSTK1, EPHA1, CLCN1, GGTA1P, PSG8, CEACAM1, CEACAM21, AXL,
B3GNT8, CYP2A13, LYPD4, ERICH4, DMRTC2, ARHGEF1, RPS19, CD79A, DMAC2, CEACAM4, RABAC1, ATP1A3, CEACAM7, CYP2S1, PCAT19, LILRB3, MIR4713, TIPE3, SPPL2A, SLC27A2, DTD2, RNF150, OR2A25, OR2A2, OR2A12,
OR2A5, OR2A14, REG3G, SECISBP2L, CEP152, DUT, TXNDC11, NCOA1, TBC1D16, LOC100505715, CACNA2D3, DNAH6, ZNF420, ZNF829, ZNF404, ATAD2B, PYGO1, DNAAF4, PRTG, DNAAF4-CCPG1, RSL24D1, RAB27A, DAZ2, NR2E3, GABPB1,
NUP210, USP3, PCLAF, MIR629, TLE3, CORO2B, LOC285692, C5, DAPK2, INTS14, OAZ2, HACD3, CSNK1G1, ZWILCH, NOBOX, HEATR5A, CACNA1E, LYPD5, ZNF283, ADPGK-AS1, HCN4, LARP6, THAP10, TRPV6, CHEK2,
DLG5, PRG1, TEX101, CTAGE6, CXCL17, LILRA6, GSK3A, GRIK5, ZNF574, ERF, ZNF526, GSN, CEACAM5, CEACAM3, HNRNPUL1, CCDC97, CEACAM6, ONECUT1, LYSMD2, TMOD2, GLDN, MIR5707, MIR595, CEACAM20, CACNA1D,
DEDD2, PUM2, NDUFAF4P1, MIR4716, EFR3B, COPS2, SNN, C2CD4B, C2CD4A, GALK2, CNTRL, AFF2, FANK1, ZNF568, RAB14, LINC00620, ZFP82, RFX7, HIGD2B, MIR630, GOLGA6B, BBS4, SENP8, TTLL11, USP3-AS1,
FBXL22, LACTB, APH1B, ANP32A, LINC00593, ITGA11, LEO1, ACTR8, SELENOK, GOLGA6A, STRA6, ISLR, LOC283731, ISLR2, TEFM, DPRXP4, ADAP2, REC114, TBC1D21, INSYN1, CD276, MAP2K1, LOC285889, LINC00244, RNF32,
RNF32-DT, NOX5, IL17RB, POLE4, LARP1, MNX1, MNX1-AS1, ADM, MTRNR2L8, MIR4485, LMBR1, ARHGEF5, LRRC49, CT62, SCG3, DMXL2, XRCC1, EDC3, CYP1A1, CLK3, FAM219B, MPI, PPCDC, COX5A, RPP25,
LOC728743, RARRES2, REPIN1, LINC00996, ZNF775, LRRC61, ZBED10P, GIMAP8, GIMAP7, CNFN, LIPE, TMEM145, MIR4323, LOC100505622, STOM, ARPP19, MIR1266, BCL2L10, GNB5, POU2F2, GIMAP4, GIMAP6, GIMAP1, GIMAP5, GIMAP1-GIMAP5,
TMEM176A, TMEM176B, GIMAP2, KCNH2, ABCB8, ASIC3, LINC00689, TMUB1, DNAJC27-AS1, RRM2, TRIP4, STARD5, TMC3, SAXO2, CFAP161, MEX3B, MGC15885, VPS13C, MIR190A, RIC3, CHRNA5, CHRNA3, CHRNB4, FAM227B, DOP1B,
VAV2, GRAMD2A, MIR549A, ADPGK, HEXA-AS1, HEXA, TMEM202, ESYT2, PIAS1, DNAJB6, RPS27L, PAQR5, TPM1, RAB8B, PART1, CA12, MNS1, TEX9, RCN2, TSPAN3, LOXL1-AS1, STOML1, PSKH1, ZNF786, ZNF425,
KRABD3, ZNF467, ZNF398, LOC729739, CYP11A1, SSPOP, ZNF783, ZNF212, ZNF746, ZNF777, MIR4733, RNF135, SEMA7A, NPTN, ARID3B, UBL7, UBL7-DT, ATAD5, CTSD, IFITM10, FAM99B, KRTAP5-6, CYB5R2, ACTR3C, OR10A6,
NLRP10, WT1, UBE3C, SNX33, CSPG4, IMP3, SNUPN, MIR4313, CIMAP1C, DNM1P35, COMMD4, NEIL1, GOLGA6D, GOLGA6C, MIR631, MAN2C1, FFAR3, LYVE1, RNF141, ZBED5, SNORD97, EIF4G2, ZBED5-AS1, WNT5A, OR5P3,
MRGPRG, MRGPRE, MRGPRG-AS1, OR7E12P, ZNF195, PRMT2IP, CIMAP1B, USP17L30, USP17L21, USP17L28, USP17L22, USP17L20, USP17L5, USP17L29, USP17L26, USP17L27, USP17L24, USP17L25, USP17L19, USP17L17, USP17L15, USP17L13, USP17L12, USP17L11, USP17L10,
USP17L18, USP17L9P, USP17L6P, LINC00597, HMG20A, NEO1, CD177, MIR3907, CRYGN, WDR86-AS1, GBX1, WDR86, RHEB, ASB10, MIR671, ABCF2, SMARCD3, CHPF2, PRKAG2-AS1, LINC01003, FABP5P3, PIP, KCNQ1DN, TRPM5, CD81,
TSSC4, TSPAN32, ASCL2, C11orf21, TAS2R39, SCAMP2, LMAN1L, ULK3, CPLX3, MIR4513, CSK, SCAMP5, PAFAH1B3, CIC, PRR19, ATOSA, TMOD3, MYO5C, AOC1, FASTK, SHC4, SH3GL2, FLJ36777, GRPEL1, TADA2B,
LOC100129931, CFAP184, MIR4454, MRFAP1L1, BLOC1S4, LOC93622, S100P, MRFAP1, KIAA0232, CPEB1, EFL1, LIMCH1, UBASH3A, DYNC2I1, IDH3A, MIR378D1, DNAJA4, SKIC8, CRABP1, HYKK, PSMA4, BCL2A1, ST20-AS1, ZFAND6, JAKMIP1,
CEMIP, MIR548I2, MEGF11, PATJ, HSP90AB4P, POLR2M, SMAD3, CARS1, MIR4798, PHLDA2, SLC67A1-AS, CDKN1C, SLC67A1, SNORA54, UBE2Q2, FBXO22, FBXO22-AS1, C7orf33, LOXL1, ZNF282, LOC155060, NAP1L4, PDIA4, SNTN, NOM1, PRICKLE2-AS3,
PRICKLE2-AS2, PSMD6, PSMD6-AS2, LINC00994, PRICKLE2-AS1, FAM99A, OVCH2, OR10A3, EIF3F, CHDH, GALNT11, PTPN9, CSNK2A3, CTR9, MIR3938, LRTM1, NUP98, MIR4687, RHOG, PGAP2, ART1, CHRNA10, TSSC2, LOC100506082, OR52B4,
RRM1, TRIM21, OR52K1, OR51E1, OR51F1, OR51D1, TRIM68, OR51E2, OR52I2, OR52I1, GCNT3, LOC650293, HMX1, FAM81A, PKM, CYP2F1, PKP4, MAPK6, NUB1, XRCC2, ERC2-IT1, ESRG, MIR4686, TH, INS,
MIR4272, CYP1A2, FBN1, CYP2B6, MEGF8, TMEM132C, ATP8B4, LOC645752, TRIM6, TRIM6-TRIM34, NBAS, OR52E4, TRIM5, TRIM34, OR52N2, OR56A3, OR56A5, OR52E6, MAN2B2, NICOL1, ASPNAT, IL16, TLNRD1, MESD, MIR4514,
CAMP, MIR4443, CDC25A, ST20, C15orf40, SPINK8, NME6, RAMAC, WHAMM, FSD2, SCARNA15, TREX1, ZNF589, CCDC51, PLXNB1, TMA7, ATRIP, WFS1, LOC283692, LOC338963, AP3B2, TBC1D14, SLC14A2, ADAMTS7P1, GOLGA6L10,
LOC253044, RBM15B, MANF, APEH, MST1, ACSBG1, ABHD17C, CDHR4, RNF123, AMIGO3, GMPPB, INKA1, MIR5193, UBA7, RASGRF1, CTSH, MORF4L1, IREB2, ADAMTS7, MST1R, LOC100129917, MON1A, LINC00927, CAMKV, CRIPAK,
LOC285484, SLC75A1, SH3BP2, ATG9B, CRTC3, ATG7, TSHZ2, TACC3, TMEM129, SLBP, FAM53A, TRAIP, RNF212, TMED11P, HDDC3, MAN2A2, FES, FURIN, PRC1-AS1, PRC1, MESP1, PEX11A, WDR93, TICRR, PLIN1,
CELF6, DRD5, MIR3138, ZNF280D, LINC00928, UNC45A, RCCD1, REEP1, GTF2A1L, STON1-GTF2A1L, SLTM, FOXB1, BSN-DT, BSN, HTRA3, TRMT44, RPUSD4, SIRAL1, SRPRA, TPTE2P6, FOXRED1, GSEC, GPR62, RRP9, PCBP4,
ACY1, ABHD14A, PARP3, ABHD14B, RPL29, CRMP1, ABHD14A-ACY1, IQCF5, IQCF1, IQCF2, MTMR6, MXD4, HAUS3, MIR4800, GABARAPL3, KCNQ1OT1, NRG4, MIR4274, CPAP, CCDC33, ZNF767P, RNF17, PABPC3, NUP58, AMER2,
MIR193A, MIR4725, MIR365B, LINC00696, POC1A, C3orf49, THOC7, PRICKLE2, TNNT3, MIR4298, SYT8, TNNI2, LSP1, HTT-AS, MIRLET7G, LRPAP1, ALAS1, TWF2, TLR9, PPM1M, HGFAC, SIN3A, LOC91450, TBC1D2B, LOC100133461,
IRAG1-AS1, STIMATE-MUSTN1, STIMATE, MUSTN1, CACNA2D3-AS1, ETFA, TYRO3P, LINGO1, TPK1, ART5, OR52M1, OR52K2, OR51S1, OR51F2, OR52R1, AMPD3, BNIP2, MIR2116, CCNB2, UACA, AGAP3, ACTR3B, PARP6, IGF2, INS-IGF2,
MIR483, IGF2-AS, DAB2IP, ADRA2C, MYO5A, MIR943, WT1-AS, CDK5, SLC4A2, MIR184, ANKRD34C, PTPN23, KLHL18, CSPG5, OR56A1, OR56A4, AQP9, OR51I1, OR51B4, OR52B6, OR51B6, OR51B2, OR51M1, UBQLN3, UBQLNL,
OR52H1, OR52N4, OR52D1, OR56B1, GRM2, IQCF6, IQCF4P, IQCF3, UCN2, SHISA5, MIR4793, NMB, LINC00933, WDR73, SEC11A, ZSCAN2, SCAND2P, ALPK3, UBE2Q2P1, IP6K2, LOC283693, MIR548F4, TUB, RAD54L2, SH2D7,
DCAF1, ATP5ME, MYL5, SLC49A3, RBM5-AS1, RBM5, NAA80, HYAL3, IFRD2, PCGF3, IP6K1, LOC100130872, FAH, GNAI2, SPON2, LSMEM2, SEMA3B, MIR5094, ARPIN, NEDD4, NOP14-AS1, NOP14, DALRD3, WDR6, MIR425,
NDUFAF3, MIR191, IMPDH2, P4HTM, KIF7, WDR1, GRK4, SLC25A20, ZNF774, PRKAR2A, RHCG, MIR9-3HG, MIR9-3, LINC00926, C11orf40, MINDY2, MIR3136, ACOX3, ST3GAL4, TIRAP, NCAPG2, NGRN, CIB1, TTLL13, PTPRN2,
DCPS, IDH2, KBTBD8, SNAR-H, POLN, C1QTNF9, ARPIN-AP3S2, AP3S2, LINC00955, DYRK1A, BNC1, TM6SF1, PCOTH, MIR4515, C1QTNF9B, HDGFL3, DOK7, RGS12, SNORD19, SNORD69, NEK4, SNORD19B, SPCS1, CUL1, GTF2A2,
LDHAL6B, C15orf32, RNF111, IGSF23, SVEP1, SPATA13-AS1, PDHB, KCTD6, RPP14, ACOX2, FAM107A, DENND6A, ARHGEF3-AS1, TASOR, ASB14, ARF4, APPL1, LETM1, LMO1, GALNTL5, ZNF876P, ZNF141, ABCA11P, NELFA, SCARNA22,
MINAR1, TMF1, LYAR, OTOP1, TMEM128, ELP6, OR56B4, ZBTB49, FBXW12, OR51I2, HBE1, HBB, HBBP1, HBD, OR51Q1, OR52A1, OR52A5, OR52J3, OR52E2, MMP26, OR51L1, TMEM89, SLC26A6, CELSR3, MIR711,
COL7A1, UQCRC1, MIR1226, MTHFS, ST20-MTHFS, ITIH4, TLN2, SLC38A3, GNAT1, SEMA3F, ZMYND10, NPRL2, CYB561D2, TMEM115, TUSC2, HYAL2, LOC646938, MAEA, RASSF1, UVSSA, CTAGE15, CEP15, FEZF2, SV2B, ADD1,
TNIP2, QARS, BLM, MESP2, ANPEP, ARIH2OS, POLG, LOC145783, ARIH2, UBA3, RLBP1, CIMIP7, FANCI, ABHD2, ARL6IP5, NICN1, AMT, TCTA, GPX1, IHO1, DAG1, DUSP7, PSTPIP1, GDPGP1, SEMA4B,
MIR2276, ATP6V0E2, IQGAP1, MRPL23, LINC00327, MIR4724, LINC01587, ZNF710, MIR135A1, GLYCTK, ITIH1, GLT8D1, GNL3, SEMA3G, TNNC1, NT5DC2, UQCC5, NISCH, STAB1, MIR4787, C3orf18, HEMK1, GPR78, MIR4675, LMOD3,
PROK2, GPR27, ST8SIA2, MSX1, DNASE1L3, PXK, PDE12, SLMAP, CISH, ZNF721, ZNF732, PVR, CYP19A1, LOC100506585, PTCHD3P1, LYZL1, MIPEP, LINC00837, TMED3, KMT2C, OR51V1, HBG1, TEX264, PFKFB4, FGFR3,
DHX30, PDE8A, FAM193A, PDE6B, AFAP1-AS1, CTBP1-DT, HYAL1, RBM6, SMARCC1, PIGG, OR51G2, OR51G1, PTPRG-AS1, OR51T1, USP19, CCDC71, LAMB2, LAMB2P1, KLHDC8B, QRICH1, SNORA23, IPO7, RNF4, ADAM10, FAM3D,
ATP12A, SYNPR-AS1, C3orf62, MIR4271, ZNF862, ATP6V0E2-AS1, WAC-AS1, MAGI1-AS1, MASTL, ACBD5, LRRC37A6P, ASB9P1, MIR548AP, WDR82, PPFIBP2, EFL1P1, OLFML1, MSANTD1, SHQ1, TM2D3, LOC100507217, AEN, MIR1179, MIR3529, MIR7-2,
NSD2, CPZ, MIR572, HS3ST1, SYK, AGBL1-AS1, KLHL25, MIR1276, CYTL1, HESX1, DNAH12, MAPKAPK3, LINC00870, FGFRL1, IDUA, SLC26A1, ABHD6, BAMBI, NSG1, TRIM22, OR52L1, STX18, EPHA1-AS1, VPS33B, NCKIPSD,
RAB18, SACS, SYT9, KLHL29, PSG4, DISC1, TSNAX-DISC1, GAK, CFAP99, CFAP20DC, USP4, TCAF2, WDR72, FRMD1, MICU2, FAM174B, YME1L1, MIR3175, HEATR4, DCP1A, WAC, PSG1, ODAD2, LINC00960, FRG2C,
ZDHHC20, MIR1324, SKA3, MRPL57, SAP18, RFT1, SH3GL3, ITIH3, HTT, DNAH1, GXYLT2, ADAMTS9-AS2, ANXA2, TARS3, LINC00052, NTRK3-AS1, MRPS11, MRPL46, ARIH1, DET1, ISG20, FAM86EP, LINS1, ALDH1A3, ASB7,
AFAP1, SPATA12, ARHGEF35, PEAK1, PSAPL1, PSG11, LOC284344, MRPL19, REG1A, PCCA-AS1, LINC00698, MFGE8, PSG10P, IL17D, BASP1P1, EEF1AKMT1, EZH2, CHD2, TCAF1, ZNF609, PSG2, PML, ATXN7, MKX, PSG7,
PSG6, RAB11FIP4, PTCHD3, GOLGA6L5P, DNM1P41, LOC154761, OR4F15, OR4F6, TTC23, BAP1, PBRM1, MIR1284, IRAG1, MIR4306, CACNA2D2, PHF7, SH3TC1, LOC100507472, SERPINF2, MIR604, MIR938, RBBP8, MIR4741, LOC729911, EOGT,
IL17RD, HBG2, FAM238B, FAM238A, SDC1, ZNF518B, CNTN4, CIB2, ANKRD26, SLC25A26, TMTC4, MIR22HG, TLCD2, WDR81, MIR22, SGCG, POU1F1, CHMP2B, MIR4795, HAPLN3, MTHFD2L, LOC100289650, FLNB, TPTE2, XPO4,
RGMA, DNM1P46, EVC, SPATA41, ZFYVE28, H19, MIR675, MRPL23-AS1, BHLHA9, PDSS1, LINC00924, OMG, LYSMD4, EVI2B, EVI2A, TRARG1, CTNNA2, OR4F13P, LRRC28, EBLN2, NEBL-AS1, GPR158-AS1, COMMD3, SPAG6, LOC100499489,
HTR1F, LOC100130992, EBLN1, COMMD3-BMI1, BMI1, GJB6, TRPC2, RYBP, EIF4E3, MIR1915, MIR1915HG, GJB2, SGCZ, SKIDA1, FKSG29, MIR623, SELENOS, SNRPA1, NEBL, OR52E8, ZNF654, C3orf38, TKT, RNU6-67P, ZIC5,
ZIC2, CPLX1, SYNPR, LINC00421, VIPR2, MEF2A, MYO1C, SCARF1, PRPF8, RILP, MAP4, PITPNA-AS1, INPP5K, RHOA, VGLL3, CGNL1, C10orf67, PTF1A, OTUD1, MIR4499, CERS3, BTBD1, THNSL1, LETR1, ZMYM5,
LINC00424, STIM1, DNAJC1, UBAC2-AS1, SERPINF1, CCDC66, CGGBP1, TM9SF2, APBB1IP, PPP4R2, ZNF592, ALDH1A2, TTC28, GAD2, SLC43A2, CRK, GJA3, SLIT3, STX18-AS1, SLC15A1, MYZAP, GCOM1, ENKUR, TCF12, NR2F2,
MIR1469, TMEM175, DGKQ, SYNM, MLLT10, SLC28A1, PSG5, GPR183, GPR18, CHSY1, BCRP2, MYO3A, PRKAG2, MIR603, NOTCH2, ZMYM2, FBLN2, MRM3, ARNT2, NOS3, HERC1, FRMD4B, LRRTM4, EVC2, ACAN,
TMEM266, MSRB2, ANKRD20A9P, YWHAE, PGPEP1L, ARRDC4, MIR4714, DOCK3, UBAC2, MYO1E, DEFB131A, MITF, FGF9, ABI1, CLNK, MPHOSPH8, DBIL5P, GEMIN4, TLCD3A, RMC1, GGACT, NPC1, ERCC8, PRTFDC1, CLCC1,
GLOD4, DCT, CABYR, CRYL1, OSBPL5, IFT88, RNU6-52P, SPATA8, LIAT1, LATS2, FAM169BP, PDZRN3, NTRK3, CTBP2, SPATA13, LIPC, ANKRD29, MTRNR2L6, RFLNB, SPATA31C1, RIOK3, CTBP1, ELOVL7, OR5E1P, LOC283299,
DOCK9, MIR320C2, TGDS, TTC39C, CABLES1, PARP4, ARHGAP21, DEPDC1B, PCCA, PSPC1, LRRK1, MIR18A, MIR92A1, MIR17, MIR20A, MIR19A, MIR17HG, MIR19B1, RAP2A, SOX21, GPR180, LRIG1, GPC6-AS2, UBE2Q2P2, PITPNA,
MIR5688, LAMA3, LINC00442, ICE2, NF1, MCTP2, IPO5, TIMM22, DNAJC3, MIR4273, STK25, MYO9A, LINC00379, LINC00410, ANKRD26P3, OXGR1, LINC00359, GPC5-AS1, BOK, SPRY2, DOC2B, ABLIM2, PDCD1, RTP5, SLITRK6,
LINC00433, SLITRK5, MIR4500, CADM2-AS2, MIR3183, NEU4, AKAP13, IMPACT, HRH4, PTPN13, OSBPL1A, CADPS, MBNL2, ATG4B, THAP4, KIRREL3, SBF2, SLITRK1, SIGIRR, PKP3, DZIP1, IQSEC1, NDUFAF2, LINC00351, GAL3ST2,
GALNT18, PDE4D, PRSS1, MIR622, D2HGDH, HRAS, RASSF7, LRRC56, LMNTD2, ARMC3, BCL11B, SLCO3A1, MIR4500HG, LINC00353, RNF113B, NLRP6, HS1BP3, ARHGEF3, RNH1, TUBA3C, ISL2, ING5, DTYMK, UGGT2, SCT,
IRF7, CDHR5, MIR210, MIR210HG, LOC143666, PGGHG, IFITM5, TTTY22, CTNNA3, LOC100134317, MIR3170, PTDSS2, RNU6-69P, DRD4, PSMD13, PHRF1, DOCK4, IFITM2, IFITM3, IFITM1, LINC00923, LINC00559, ANO9, SUCLG2, SLC35D4,
LOC729950, DEAF1, FOXP1, KCNQ1, OR5P2, LINC00665, TAFA4
